microRNA set: detection of molecule of bacterial origin
Species: Homo sapiens
Database: miEAA, miRPathDB GO Biological process mature

microRNAs (1):
hsa-miR-146a-5p
